regulation of nucleobase-containing compound metabolic process (GO:0019219)
Drosophila melanogaster, FlyEnrichr library GO Biological Process 2018

Set type: genes annotated to a Gene Ontology biological process

Genes (14):
- Rb97D (Ribonuclear protein at 97D)
- Hrb98DE (Heterogeneous nuclear ribonucleoprotein at 98DE)
- TBPH (TAR DNA-binding protein-43 homolog)
- fne (found in neurons)
- sqd (squid)
- Rbp6 (RNA-binding protein 6)
- SLIRP2 (SRA stem-loop interacting RNA binding protein 2)
- CG3226 (uncharacterized protein)
- Rbp4 (RNA-binding protein 4)
- tra2 (transformer 2)
- Hrb87F (Heterogeneous nuclear ribonucleoprotein at 87F)
- Hrb27C (Heterogeneous nuclear ribonucleoprotein at 27C)
- msi (musashi)
- cocoon (cocoon)
